Organism: Homo sapiens
Source: Enrichr library Rummagene signatures
Set type: gene sets mined from supplementary tables of open-access papers
Resource: https://rummagene.com/

Labelled up (95):
MCC, CUL3, TM9SF3, SOCS3, IFNA13, STK4, GNB1, KLK6, SMOC1, IFNA2, CP, HACD2, PDGFD, CR1L, S100A7P3, RPS27, BGLAP, STMN3, IFNA14, IFNGR1, TGIF1, PLCL2, AREG, DHX9, CCNL1,
ZNF606, IFNA6, CNGA3, TSPAN5, S100A7, SLC26A2, ACACA, SGPP2, IFNA16, STRN, ATP2B1, TTC39C, IFNA4, IFNA5, IFNA1, ADARB1, DNAH17, CA9, PAXBP1, RBMS1, S100A7A, VTN, WLS, PRDM1, EVA1C,
P2RX2, CTBP2, PDE4B, ARHGEF7, TRIB2, SH3TC1, CADM1, ARHGEF28, CYLC1, EPHA4, CLDN1, BMPR1B, TM7SF2, G6PD, IFNA10, IFIT1, ITGA2, DOCK1, DIO2, CRADD, SLC45A4, LXN, IFNA17, PNMT, WDFY1,
STC1, IFNA21, CR1, IFNA7, SLC1A3, SNTB2, IFNA8, IL17C, FHL2, DNAJC3, SEC31A, LIG4, SLC4A7, CYP24A1, SLC44A5, CLCA2, PDE3B, IFIT1B, CDK17, OSCP1

Gene set: PMC4960540-srep30217-s5.xls-VD metabolism-STAMBOLSKY RESPONSE TO VITAMIN D3 UP
Study: PMC4960540
